Organism: Danio rerio
Source: Alliance of Genome Resources disease annotations
Evidence codes: IEA electronic annotation

Associated genes (1):
- l2hgdh (L-2-hydroxyglutarate dehydrogenase): implicated via orthology, IEA based on L2HGDH (Hsa), L2hgdh (Mmu)

Disease: L-2-hydroxyglutaric aciduria
An 2-hydroxyglutaric aciduria that involves damage to cerebellum affecting movement coordination resulting in problems with balance and muscle coordination (ataxia).
Identifier: DOID:0050574
Synonyms: L2HGA; L2HGDH-RELATED CONDITION; L-2-hydroxyglutaric acidemia; L-2-hydroxyglutaricacidemia
Parent terms: is a 2-hydroxyglutaric aciduria; is a cerebellar disease
